GO term: amine transport
Species: Saccharomyces cerevisiae S288C
Database: Gene Ontology annotations
Description: The directed movement of amines, including polyamines, organic compounds containing one or more amino groups, into, out of or within a cell, or between cells, by means of some agent such as a transporter or pore.
Identifier: GO:0015837
Parent terms: is a nitrogen compound transport
Child terms with annotated genes: ethanolamine transport (1)
Aspect: biological process
Evidence codes: IBA biological aspect of ancestor; IMP mutant phenotype

Genes annotated directly (1):
- DTR1 (Dtr1p): involved in, IMP PMID:12455697; IBA

Further genes annotated to more specific terms (1):
HNM1
